# thromboxane A2 receptor binding (GO:0031870)

Organism: Mus musculus
Source: miEAA, GO Annotations indirect mature

microRNAs (4):
mmu-miR-3059-5p, mmu-miR-340-5p, mmu-miR-425-5p, mmu-miR-9-5p
